Phenotype: prostate gland epithelial hyperplasia
Species: Rattus norvegicus
Database: Rat Genome Database, Mammalian Phenotype annotations
Description: epithelium is multi-layered instead of columnar and has increased cell number
Identifier: MP:0001167
Synonyms: hyperplastic prostate gland epithelium; prostate epithelial hyperplasia
Parent terms: is a abnormal prostate gland epithelium morphology

Genes whose perturbation gives this phenotype (1):
- Nkx3-1 (NK3 homeobox 1): PMID:33368416
